Organism: Mus musculus
Source: MSigDB 2026.2.Mm, Mammalian Phenotype Ontology

Members (42):
- Adgra2 (adhesion G protein-coupled receptor A2)
- Anxa7 (annexin A7)
- Apaf1 (apoptotic peptidase activating factor 1)
- App (amyloid beta precursor protein)
- Birc6 (baculoviral IAP repeat-containing 6)
- Braf (B-Raf proto-oncogene, serine/threonine kinase)
- Casp9 (caspase 9)
- Cbfb (core binding factor beta)
- Cfap54 (cilia and flagella associated protein 54)
- Cfh (complement component factor h)
- Cog6 (component of oligomeric golgi complex 6)
- Col4a1 (collagen, type IV, alpha 1)
- Commd9 (COMM domain containing 9)
- Cycs (cytochrome c, somatic)
- E2f5 (E2F transcription factor 5)
- F3 (coagulation factor III, tissue factor)
- Fbln1 (fibulin 1)
- Fli1 (Fli1 proto-oncogene, ETS transcription factor)
- Hsf2 (heat shock factor 2)
- Itgav (integrin alpha V)
- Itgb8 (integrin beta 8)
- Jam3 (junction adhesion molecule 3)
- Kif27 (kinesin family member 27)
- Llgl1 (LLGL1 scribble cell polarity complex component)
- Mapk7 (mitogen-activated protein kinase 7)
- Morc2a (microrchidia 2A)
- Msi1 (musashi RNA-binding protein 1)
- Nme5 (NME/NM23 family member 5)
- Plat (plasminogen activator, tissue)
- Psen1 (presenilin 1)
- Rala (Ras like proto-oncogene A)
- Rhbdf1 (rhomboid 5 homolog 1)
- Runx1 (runt related transcription factor 1)
- Ssr2 (signal sequence receptor, beta)
- Syk (spleen tyrosine kinase)
- Trp53bp2 (transformation related protein 53 binding protein 2)
- Trp73 (transformation related protein 73)
- Ube4b (ubiquitination factor E4B)
- Ulk4 (unc-51-like kinase 4)
- Usp18 (ubiquitin specific peptidase 18)
- Vkorc1 (vitamin K epoxide reductase complex, subunit 1)
- Ybx1 (Y box protein 1)

Gene set: MP_INTRACEREBRAL_HEMORRHAGE
bleeding within the cerebrum
Exact source: MP:0001916
